Organism: Mus musculus
Source: Alliance of Genome Resources curated wild-type expression
Aspect: anatomical structure

Genes expressed here (35):
- Rorb (RAR-related orphan receptor beta): (TS28, RNA in situ) PMID:14966198
- Pax6 (paired box 6): (TS26, RNA in situ) PMID:1687460; (TS25, RNA in situ) PMID:11731235
- Sorl1 (sortilin-related receptor, LDLR class A repeats-containing): (TS24, RNA in situ) PMID:9510025
- Pag1 (phosphoprotein associated with glycosphingolipid microdomains 1): (TS28, RNA in situ) PMID:21915273
- Pcp4l1 (Purkinje cell protein 4-like 1): (TS24, RNA in situ) PMID:15053978
- Mirc35hg (microRNA cluster 35, host gene): (TS28, knock-in reporter) PMID:23341629
- Shc4 (SHC (Src homology 2 domain containing) family, member 4): (TS24, RNA in situ) PMID:22948967
- Samd11 (sterile alpha motif domain containing 11): (TS28, RT-PCR) PMID:16539743
- Ankrd33 (ankyrin repeat domain 33): (TS28, RT-PCR) PMID:20026326
- Itln1 (intelectin 1 (galactofuranose binding)): (TS28, immunohistochemistry) PMID:15222482
- Btg2 (BTG anti-proliferation factor 2): (TS28, RNA in situ) PMID:18195048
- Rspo2 (R-spondin 2): (TS25, RNA in situ) PMID:17035101
- Mllt3 (myeloid/lymphoid or mixed-lineage leukemia; translocated to, 3): (TS24, knock-in reporter) PMID:19000783
- Bsx (brain specific homeobox): (TS28, RNA in situ) PMID:14678827
- Npnt (nephronectin): (TS24, RNA in situ) PMID:11546798
- Fzd10 (frizzled class receptor 10): (TS24, RNA in situ) PMID:19056517
- Dab2 (disabled 2, mitogen-responsive phosphoprotein): (TS24, immunohistochemistry) PMID:18680569
- Zfp24 (zinc finger protein 24): (TS24, RNA in situ) PMID:18096443
- Gzmk (granzyme K): (TS26, RNA in situ) PMID:10407175
- Lhx3 (LIM homeobox protein 3): (TS24, RNA in situ) PMID:7811383; (TS26, RNA in situ) PMID:7811383
- Rspo3 (R-spondin 3): (TS25, RNA in situ) PMID:17035101
- Rora (RAR-related orphan receptor alpha): (TS28, immunohistochemistry) PMID:14966198; (TS28, RNA in situ) PMID:14966198
- Mki67 (antigen identified by monoclonal antibody Ki 67): (TS24, immunohistochemistry) PMID:28766996
- Tnfsf11 (tumor necrosis factor (ligand) superfamily, member 11): (TS27, RT-PCR) PMID:23303310; (TS28, RT-PCR) PMID:23303310
- Tubb3 (tubulin, beta 3 class III): (TS26, immunohistochemistry) PMID:22101279
- Ric8a (RIC8 guanine nucleotide exchange factor A): (TS28, knock-in reporter) PMID:12971991
- Kcna1 (potassium voltage-gated channel, shaker-related subfamily, member 1): (TS25, RNA in situ) PMID:9671659
- Naa25 (N(alpha)-acetyltransferase 25, NatB auxiliary subunit): (TS26, immunohistochemistry) PMID:22101279
- H1f10 (H1.10 linker histone): (TS24, immunohistochemistry) PMID:28766996
- Tph1 (tryptophan hydroxylase 1): (TS28, RNA in situ) PMID:19181488; (TS28, immunohistochemistry) PMID:19181488; 6 more
- Crx (cone-rod homeobox): (TS28, RNA in situ) PMID:19936203
- Tph2 (tryptophan hydroxylase 2): (TS27, immunohistochemistry) PMID:19181488; (TS28, immunohistochemistry) PMID:19181488; 1 more
- Fstl1 (follistatin-like 1): (TS27, RNA in situ) PMID:19595790
- Impg2 (interphotoreceptor matrix proteoglycan 2): (TS28, northern) PMID:12589770
- Naa20 (N(alpha)-acetyltransferase 20, NatB catalytic subunit): (TS26, immunohistochemistry) PMID:22101279

Structure: pineal gland
Identifier: EMAPA:18778
Parent terms: is a endocrine gland; part of epithalamus
